# fatty acid alpha-dioxygenase activity

Organism: Schizosaccharomyces pombe
Source: Gene Ontology annotations
Aspect: molecular function
Evidence codes: ISO sequence orthology

Catalysis of the reaction: a 1,2-saturated fatty acid + O2 = a (2R)-2-hydroperoxy fatty acid.

Genes annotated directly (1):
- mpo1 (fatty acid alpha-oxygenase Mpo1): enables, ISO

Identifier: GO:0102672
Parent terms: is a oxidoreductase activity, acting on single donors with incorporation of molecular oxygen, incorporation of two atoms of oxygen
